Organism: Mus musculus
Source: miEAA, miRPathDB GO Biological process mature

microRNAs (3):
- mmu-miR-503-5p
- mmu-miR-2861
- mmu-miR-664-3p

microRNA set: reproductive behavior
